Disease: Pilarowski-Bjornsson syndrome
Species: Rattus norvegicus
Database: Rat Genome Database disease ontology annotations
Description: An autosomal dominant intellectual developmental disorder characterized by delayed development, impaired intellectual development, speech apraxia, and mild dysmorphic features that has material basis in heterozygous mutation in the CHD1 gene on chromosome 5q.
Identifier: DOID:0070757
Synonyms: CHD1-RELATED CONDITION; developmental delay and speech apraxia with or without seizures; PILBOS
Parent terms: is a autosomal dominant intellectual developmental disorder; is a syndrome
Evidence codes: ISO sequence orthology

Genes annotated directly (1):
- Chd1 (chromodomain helicase DNA binding protein 1): ISO from OMIM; ISO from ClinVar PMID:25418537
